Organism: Mus musculus
Source: miEAA, GO Annotations indirect mature

microRNAs (10):
mmu-miR-494-3p mmu-miR-1191a mmu-miR-3061-3p mmu-miR-338-3p mmu-miR-203-3p mmu-miR-758-3p mmu-miR-1948-3p mmu-miR-694 mmu-miR-92a-3p mmu-miR-20a-5p

microRNA set: squamous basal epithelial stem cell differentiation involved in prostate gland acinus development (GO:0060529)
